Organism: Homo sapiens
Source: Harmonizome dataset GO Biological Process Annotations 2015
Set type: biological process

Genes (14):
- SLC26A6 (solute carrier family 26 member 6)
- AQP10 (aquaporin 10)
- AQP2 (aquaporin 2)
- AQP7 (aquaporin 7)
- AQP11 (aquaporin 11)
- AQP3 (aquaporin 3 (Gill blood group))
- AQP6 (aquaporin 6)
- AQP8 (aquaporin 8)
- AQP4 (aquaporin 4)
- AQP5 (aquaporin 5)
- MIP (major intrinsic protein of lens fiber)
- PGAP1 (post-GPI attachment to proteins inositol deacylase 1)
- AQP1 (aquaporin 1 (Colton blood group))
- AQP9 (aquaporin 9)

Gene set: polyol transport
The directed movement of polyols, any polyhydric alcohol, into, out of or within a cell, or between cells, by means of some agent such as a transporter or pore. (Gene Ontology, GO_0015791)
Link: http://amigo.geneontology.org/amigo/term/GO:0015791
